# Fanconi anemia

Organism: Rattus norvegicus
Source: Alliance of Genome Resources disease annotations
Evidence codes: IEA electronic annotation

A congenital hypoplastic anemia characterized by progressive pancytopenia with bone marrow failure, variable congenital malformations and predisposition to develop hematological or solid tumors. It is a result of a genetic defect in a cluster of proteins responsible for DNA repair.

Associated genes (27):
- Brca2 (BRCA2, DNA repair associated): implicated via orthology, IEA based on BRCA2 (Hsa)
- Fan1 (FANCD2 and FANCI associated nuclease 1): implicated via orthology, IEA based on fan-1 (Cel)
- Tnf (tumor necrosis factor): marker via orthology, IEA based on TNF (Hsa)
- Prf1 (perforin 1): marker via orthology, IEA based on PRF1 (Hsa)
- Fancm (FA complementation group M): implicated via orthology, IEA based on MPH1 (Sce)
- Fancg (FA complementation group G): implicated via orthology, IEA based on FANCG (Hsa)
- Rad51 (RAD51 recombinase): implicated via orthology, IEA based on rad51 (Dre)
- Dhx58 (DEXH-box helicase 58): implicated via orthology, IEA based on MPH1 (Sce)
- Ercc4l1 (excision repair cross-complementing rodent repair deficiency, complementation group 4-like 1): implicated via orthology, IEA based on RAD1 (Sce), xpf-1 (Cel)
- Rig1 (RNA sensor RIG-1): implicated via orthology, IEA based on MPH1 (Sce)
- Il10 (interleukin 10): marker via orthology, IEA based on IL10 (Hsa)
- Rad51c (RAD51 paralog C): implicated via orthology, IEA based on rad51c (Dre)
- Faap100 (FA core complex associated protein 100): implicated via orthology, IEA based on FAAP100 (Hsa)
- Ifng (interferon gamma): marker via orthology, IEA based on IFNG (Hsa)
- Gstt1 (glutathione S-transferase theta 1): implicated via orthology, IEA based on GSTT1 (Hsa)
- Ercc4 (ERCC excision repair 4, endonuclease catalytic subunit): implicated via orthology, IEA based on RAD1 (Sce), xpf-1 (Cel)
- Gstm1 (glutathione S-transferase mu 1): implicated via orthology, IEA based on GSTM1 (Hsa)
- Gstm2 (glutathione S-transferase mu 2): implicated via orthology, IEA based on GSTM1 (Hsa)
- Usp1 (ubiquitin specific peptidase 1): implicated via orthology, IEA based on Usp1 (Mmu)
- Ifih1 (interferon induced with helicase C domain 1): implicated via orthology, IEA based on MPH1 (Sce)
- Fancl (FA complementation group L): implicated via orthology, IEA based on Fancl (Dme), Fancl (Mmu)
- Fanci (FA complementation group I): implicated via orthology, IEA based on FANCI (Hsa)
- Fancc (FA complementation group C): implicated via orthology, IEA based on FANCC (Hsa)
- Flt3lg (Fms related receptor tyrosine kinase 3 ligand): marker via orthology, IEA based on FLT3LG (Hsa)
- Fancd2 (FA complementation group D2): implicated via orthology, IEA based on FANCD2 (Hsa), Fancd2 (Dme), fcd-2 (Cel)
- Fanca (FA complementation group A): implicated via orthology, IEA based on FANCA (Hsa); IEA based on FANCA (Hsa), fanca (Dre)
- Brip1 (BRCA1 interacting DNA helicase 1): implicated via orthology, IEA based on dog-1 (Cel)

Further genes annotated to more specific terms (10):
Brca1, Fancb, Fance, Fancf, Mad2l2, Palb2, Rfwd3, Slx4, Ube2t, Xrcc2

Identifier: DOID:13636
Synonyms: Fanconi's anaemia; Fanconi's anemia; Fanconi anaemia; Fanconi anemias; Fanconi hypoplastic anemia; Fanconi pancytopenia
Parent terms: is a congenital hypoplastic anemia; is a DNA Repair-Deficiency Disorders
Child terms with annotated genes: Fanconi anemia complementation group W (1); Fanconi anemia complementation group S (1); Fanconi anemia complementation group V (1); Fanconi anemia complementation group T (1); Fanconi anemia complementation group L (1); Fanconi anemia complementation group D2 (1); Fanconi anemia complementation group E (1); Fanconi anemia complementation group U (1); Fanconi anemia complementation group G (1); Fanconi anemia complementation group C (1); Fanconi anemia complementation group F (1); Fanconi anemia complementation group D1 (1); Fanconi anemia complementation group R (1); Fanconi anemia complementation group I (1); Fanconi anemia complementation group P (1); Fanconi anemia complementation group Q (2); Fanconi anemia complementation group N (1); Fanconi anemia complementation group A (1); Fanconi anemia complementation group O (1); Fanconi anemia complementation group J (1); Fanconi anemia complementation group B (1)
